Organism: Homo sapiens
Source: Enrichr library BioPlex 2017
Set type: proteins that physically interact with the named protein or belong to its complex
Resource: http://bioplex.hms.harvard.edu/

Genes (31):
TROAP, CCT7, AUTS2, SOWAHC, YAF2, TCP1, ZNF703, SMARCAL1, ERF, RNF169, CCT4, FNTB, SOWAHA, CCT2, ZNF503, FAM53C, DYRK1A, DYRK1B, C10orf71, FBRSL1, CCT5, FBRS, CBX6, PCGF3, CSNK2A2,
RYBP, CCT6A, CCT3, RAD54L2, CSNK2A1, DIAPH1

Gene set: DCAF7
